telomerase inhibitor activity
Dictyostelium discoideum, Gene Ontology annotations

Binds to and stops, prevents or reduces the activity of telomerase.

Identifier: GO:0010521
Parent terms: is a enzyme inhibitor activity
Aspect: molecular function
Evidence codes: IBA biological aspect of ancestor

Genes annotated directly (2):
- DDB_G0286375 (hypothetical protein): enables, IBA
- DDB_G0288913 (hypothetical protein): enables, IBA
